Relations of Homo sapiens CDK5R2 in MSigDB transcription factor motif sets, through Pathway Commons

CDK5R2 has its expression controlled by MYOD1; PAX4; PAX5; PPARA; REPIN1; SMAD3; SP1; SPZ1; TCF12; TFAP4; TFCP2; ZIC3.